Organism: Bos taurus
Source: Gene Ontology annotations
Aspect: biological process
Evidence codes: IEA electronic annotation; ISS sequence or structural similarity

Genes annotated directly (2):
- ARRB1 (arrestin beta 1): involved in, ISS
- ARRB2 (arrestin beta 2): involved in, IEA; ISS

Genes annotated directly: involved in, IEA (5):
- ARL6 (ADP ribosylation factor like GTPase 6)
- IFT122 (intraflagellar transport 122)
- TULP3 (TUB like protein 3)
- IFT140 (intraflagellar transport 140)
- WDR35 (WD repeat domain 35)

Further genes annotated to more specific terms (3):
- ARL13A (ADP ribosylation factor like GTPase 13A)
- BBIP1 (BBSome interacting protein 1)
- PCARE (photoreceptor cilium actin regulator)

GO term: protein localization to non-motile cilium
A process in which a protein is transported to, or maintained in, a location within a non-motile cilium.
Identifier: GO:0097499
Parent terms: is a protein localization to cilium
Child terms with annotated genes: receptor localization to non-motile cilium (2); protein localization to photoreceptor outer segment (1)
